Organism: Rattus norvegicus
Source: Wikipathways, Enrichment Map gene sets

Genes (10):
Zcchc2 Trpv5 Itgb3 Spp1 Ifnb1 Slc9a1 Tnfsf11 Atp6v1e1 Ifnar1 Ctsk

Pathway: Osteoclast
Identifier: WP489
